Organism: Mus musculus
Source: Enrichr library Allen Brain Atlas
Set type: genes expressed above or below the brain average in a brain structure
Resource: http://www.brain-map.org/

Up-regulated or higher (301):
Cyp39a1, Nos3, Npy1r, Glis1, Baz1a, Coch, Myocd, Jdp2, Tut1, Rundc3b, Lpcat3, Insm2, Ing2, Syn1, Phox2a, Clec4f, Tnnt3, Rgs4, Map3k6, Lrrc69, Apbb3, Lpar2, Hrh2, Ift27, Rptn,
Tmem138, Ift172, Ddx19a, Casp7, Rnase9, Trim63, Rp9, Otol1, Dlg1, C3ORF67, Sec14l2, Alg6, Ing5, Ccn1, Afap1l1, Spag5, Prag1, L3mbtl3, Dusp6, Ptx3, Ptgs2, Eif2b4, Dbt, Tnpo3, Yy1,
Prpf38a, Nras, Yme1l1, Acbd6, Zfp655, Eed, Tent2, Cdk19, Cdt1, Fam110d, Uncx, Smarca2, Nptx2, Tmod4, Zfp593, Abl1, Dio2, Drp2, Ammecr1l, Slc30a7, Zfp598, Mrps6, Wnt9a, Prickle3, Numbl,
Rprd2, Wdr33, Rab11fip4, KIAA1244, Stub1, Baiap2l2, Ism1, Cldn9, Zfp652, Thbs4, Atp6v1e2, Ryk, Hs6st3, Psmg3, Mindy4, Jsrp1, Sbds, Cenph, Sec22a, Grm3, Prg2, Arid1b, Ppp4r3b, Tbpl1, Ahrr,
Tbx4, Mfsd2a, Plaur, Saa1, Cyb561d1, Snrnp25, Zc3h14, Aimp1, Efhd2, Rsph6a, Crybb1, Fbxo41, Dnajc21, Slc20a2, Tfpt, Tnfrsf11a, Traf5, Cand2, Cdh12, Ssr4, Nkain1, Ykt6, Lasp1, Scn11a, Rars2,
Mtpn, Nr4a1, Fgf1, Osbpl10, Cux2, Ubtd2, Ros1, Spats2l, Dab2ip, Zfp513, Timm8b, Rorb, Itga4, Esrp1, Polr3gl, Tesmin, Slc9a9, Birc2, Cd34, Gal3st1, Cables1, Dis3l2, Rnf214, Pim3, Slmap,
Unc13a, Tssk2, Rbm15b, Arhgap32, ZNF648, Sphk2, Phf1, Dusp26, Dnase2b, Rhbdf1, Uvrag, Safb, Tmem86a, Atp1a1, Hmgcr, Per2, Ikzf2, Pak5, Myl4, Arfgap3, Cntn3, Acvr1b, Smg7, Bcl2a1a, Ccdc146,
Gadl1, A2ml1, Lactb, Bysl, Ppp1r3b, Bsx, Scnn1a, Larp1, Zfp428, C19ORF60, Gpr61, Aven, Gpam, Irgc, Ccdc86, Ptn, Ncoa2, Eif2ak3, Irx6, Pcdh7, Nqo1, Pik3r5, Ferd3l, Ca4, Zbtb45,
Snrnp35, Fbrs, Ncr1, Ripply3, Lima1, Slc12a5, Fadd, Setd4, Kcnh5, Thap2, Ppid, Fibin, Tnfrsf19, Adam17, Zbtb33, Cited2, Gsc2, Sh3bp1, Gck, Satb1, Slc17a5, Mgat5b, Csf3r, Ccdc70, Tmem11,
Lat, Akirin1, Meaf6, Ankrd6, Setd2, Hrh1, Yju2, Psmf1, Timd4, Slamf6, Brsk1, Fuca2, Arf4, C17ORF59, Eif2ak4, Rbm26, Dnase1l1, Samd7, Men1, Slc25a43, Dnajc8, Trpc4ap, Agmat, Mras, Or9q1,
Atxn1, Xab2, Spata25, Egr2, Fos, Rgl3, Pcdh10, Ptrh1, Frmd6, Ptcra, Susd3, Pabpn1l, Hic1, Polr3h, Llgl2, Ankrd42, Calhm6, Vps72, Nectin3, Arnt, Ddx42, Lyar, Hspb3, Slc25a10, Rgs3,
CLEC18B, CYP4F8, Hddc3, Dennd5b, Cytl1, Gmip, Nudt18, Pitx2, Ppm1m, Hoxd12, Ubl5, Gtf2h4, Wdr17, Dusp9, Gpd2, Smyd1, C12ORF57, Dact2, Drc4, MORC2, Pcnx3, Nap1l3, Bhlhe40, Usp36, Kif18b,
Zc3h10

Down-regulated or lower (300):
Mmp7, Glb1l, Impg2, Apof, Brix1, Zfp182, Or6k2, Dhfr, Tmem106c, Eppin, Dapl1, Aarsd1, Usp42, Pde1c, Slc22a12, Gsto1, Pola1, Paqr6, Tas2r142-ps5, CYP2F1, Cblif, Arhgap24, Hes3, Pole3, Hsd17b2,
Nup93, Fbxo8, FAM90A1, Ptbp2, Als2cl, Aldh1l1, Ovca2, Ctxn2, Txlng, Higd1a, Zfp263, Pdik1l, Fcgbp, Riok2, Ms4a7, Bet1, Or4k5, Scp2, Ap2a1, Mtr, Mgam, Zfp30, Tasp1, St6galnac2, Zcrb1,
Bcs1l, Sfxn2, Slc33a2, Arrdc5, Gk5, Pi15, Get4, Ublcp1, Aimp2, Adam11, Lrat, Hspb8, Ostc, Mtss1, Atp2c2, Cmklr2, Atm, Slc34a1, Fzd8, Lpo, E4f1, Rbm4, Plin3, Nfil3, Cryba2,
C4ORF51, Wdr55, C3ORF20, Il17rc, Lrrc8e, Sbno2, Nsun4, Spata22, P2ry1, Dynlt5, Zfhx3, Cideb, Tcf7l1, Immp2l, Spopl, Polr3e, Dynlt2b, Ncapg2, Teddm1a, Tex261, Zfp560, Aif1l, Mepce, Ppp3r2, Nck2,
Or6n1, Ifit1bl2, Glb1l3, C10ORF11, Ung, Hemgn, Enpp4, Gpr183, TAS2R60, Zfx, Ube2v2, Kdm2b, Fkbp9, Zbtb49, Wfdc9, Dnajc5g, Htr2c, Reep4, Tektl1, Or4q3, Krt5, Tcea3, Lonp2, Tubb1, Pcbp3,
Ift52, Nlrp12, Ddx60, Fgf17, SERPINB1, C1galt1, Nodal, Gcsh, Rab13, Nrg4, Ahcy, Ctsw, Styxl1, C1ORF234, Mpnd, Slc36a4, C20ORF141, Mapk6, Trp53rkb, Trib3, Ly6g6d, Omp, Mettl27, Bnip2, Fgfr1,
Cdhr4, Tchp, Slc5a8, Nbas, Cmtm5, Ppm1n, Vps50, Tmem8b, Mcm8, Cela1, Ttpa, Prss33, Nts, Thnsl1, Cmtm8, Pld5, SERHL2, Kyat1, Pkia, ZNF780B, Hook3, Gstm4, Liph, Aqp9, KIAA1324L,
Il27ra, Amdhd2, Gpc5, Tifa, Klhl24, Pik3r4, Dhrs7c, Ufc1, Enkur, Brcc3, Cma1, Txnrd3, Cdk5r1, SIGLEC8, Napepld, Neil1, Calr3, Fibp, Pi4k2b, Haus1, Fbxo28, Gli2, Dpt, Ldlr, Cldn10,
Prrg4, Eif4enif1, Nanp, Mark4, KIAA0040, Prpsap2, Eif6, Nfatc1, Mbl2, Adat1, Nlrp3, Brdt, Ahsg, Copb2, Shroom1, Aamp, Nrip2, Chpt1, Kbtbd12, Clca2, Atp4a, Ap4m1, Zfand2a, Pnp, Eras,
Bend3, Rit1, Apool, Angptl4, Glo1, Chd7, Cldn12, Cmpk2, Ralgps2, Slc25a24, Or1l8, Dmrt3, Polr2b, Rassf9, Axin1, Dgka, Frrs1, Sfswap, Zswim5, C14ORF37, Slc35e1, Aspm, Lrba, Epm2aip1, Ctns,
Miox, Tfap4, Steap3, Fbxl13, Il4i1, Slc26a5, Coq7, Dlec1, Slc35a3, Gpr22, REG1B, Ly75, Pwp1, Smtn, Tnfsf14, Evi2b, Pah, Tap2, Rpain, Golgb1, Poc1b, Ier3ip1, Flt1, Morn3, Lgals3bp,
Rbbp6, Sdc4, Timcc, Atp1b3, Tnfsf13b, Atp10b, Hddc2, Rad51ap1, Dnhd1, Sav1, Il36b, Trim68, Gsdma, Hdc, Pdgfrl, Slc25a34, Trim42, Golph3l, Ebf3, Srprb, Chaf1a, Chrna3, Det1, Prr5l, Pde6h

Gene list: Posterolateral visual area, layer 4
